Organism: Homo sapiens
Source: GeneSigDB
Tissue: Colon
Study organism: Human
Platform: affy_HG-U95Av2
Source paper: PMID 15265009, TableS11

Genes (33):
AGXT ANXA13 ARSA AZGP1 BNIP3L BTG2 CCDC28A DPYSL2 DYNC2LI1 FCGRT FOS H2AC19 IFI27 ISG20 JUN JUND KRT20 LGALS2 LTB MAOA MDK MFGE8 MTSS1 MXD4 NME4
PDK2 SOX4 TFF3 TRAK2 TRAPPC6A TTR ZKSCAN1 ZNF165

Signature: Colon_McLoughlin04_40genes
Table S1 Mean values (n = 3) of the normalized raw data after filtering for significant changes are shown for the comparison of Control HT 29 cells vs. HT 29 spheroids.
